# Constitutional delay of growth and puberty

Organism: Homo sapiens
Source: Enrichr library DisGeNET
Set type: genes associated with a disease
Resource: https://www.disgenet.org

Genes (9):
- GHSR (growth hormone secretagogue receptor)
- GNRHR (gonadotropin releasing hormone receptor)
- GSS (glutathione synthetase)
- IGFALS (insulin like growth factor binding protein acid labile subunit)
- LEP (leptin)
- LEPR (leptin receptor)
- LIN28B (lin-28 RNA binding posttranscriptional regulator B)
- SOD1 (superoxide dismutase 1)
- TACR3 (tachykinin receptor 3)
